# Medial septal complex

Organism: Mus musculus (genes given as human orthologs)
Source: Harmonizome dataset Allen Brain Atlas Adult Mouse Brain Tissue Gene Expression Profiles
Set type: tissue
Association: gene-tissue associations by differential expression of gene across tissues
Measurement: gene expression by in situ hybridization

High expression (201):
LPAR5, GBX1, NGFR, LHX6, ANGPTL7, RAB3B, PCDHAC1, ABCC6, ELFN1, NPHS2, TTLL4, SGCD, UPB1, NTRK1, SPAG11B, GNRH1, HTR1A, EPPIN, NHEJ1, ODF1, CACNA2D2, MZF1, TMEM65, FGFBP1, TMC7,
SLC22A2, GUCA2A, IDH1, C1QTNF3, RALA, RAB4B, INSRR, ZSCAN20, PDIA5, GRK1, FABP1, GTSF1L, PEBP4, LANCL3, SPINK1, LRRC38, SLC32A1, ALCAM, ZCRB1, ENTPD1, SH3TC1, LRRC55, MCHR1, UBA1, NR2C1,
CREB1, PCK1, OR1I1, TRAT1, INSYN2A, SCN3A, YTHDC1, PGC, PHYH, SYTL5, C12orf60, RBBP6, SLC4A3, SYNGR4, SHOC1, CHEK1, EXOC3, VPS28, ITK, GAD2, IL17B, HHAT, CLN3, METTL1, ISOC1,
ATP11B, SEMA3C, ACO1, GNAI3, ORC5, WDFY3, UQCRC1, STAB1, FGD6, SCGB3A2, ANKLE1, SVBP, PDIK1L, SYDE2, HYAL2, FAHD1, PGLS, LAMC3, CPB1, HTR4, GALNTL6, CRIP1, FUT7, RANBP6, ZP2,
CDKL3, ADORA2A, DERL2, ZBP1, UFSP1, CTNS, WDPCP, COX15, CTNNA2, ZSWIM2, CDC20, GABRG3, PAH, TMC5, AMIGO1, CDH8, C1orf54, C17orf75, XRN2, CXCL10, ACADVL, ISG20, NDRG4, MZT1, ITGAM,
LRRC40, PLB1, MN1, TBL3, MEST, SYT4, HSD3B7, PUS10, ZBED5, PLAC1, CAV3, PTX3, POLA1, TIMD4, LENEP, IL7R, TAC1, POLK, PDE10A, GPX6, C11orf65, KCTD20, KLK10, BET1, PRKN,
LEO1, SLC6A1, VWA5A, SLITRK4, MAGT1, MTARC1, JMJD8, TYMS, PTGIS, PSMA8, GALNT4, UNC79, GPRIN3, TRPC4, RIC8B, PLCE1, ACSM5, ISL1, CHAD, FTCD, HAUS4, WDCP, KHDRBS1, SARDH, LGSN,
CSN3, BIK, AURKAIP1, REG1A, GPR88, P3H3, CBX7, CASTOR1, PTPN13, CBX2, KLK3, LCN2, TIPE1, MRPS11, SECTM1, CLTRN, SNX33, SLC5A7, TWSG1, KLF4, SERPINA10, PAPOLB, CABYR, CCL5, ZNF804A,
GAD1

Low expression (375):
MRPL41, INHBB, COX18, SLC11A1, ADORA1, MTUS2, NPNT, TSPAN12, TBX22, SGMS2, SGO1, ELP4, TBX21, DCAF6, INVS, SGCG, FGF4, TEX30, ARFIP1, HUS1B, USH2A, DAB2, HDDC2, CIP2A, NAT2,
CYB561A3, MED20, ATP4A, NANOG, NOX3, TLL1, PTPN7, GLRX3, CEP57, HILPDA, EXPH5, SV2B, GNA12, PSD4, ZBTB6, TRAF3, CEP72, RBFA, FAM13C, RFTN2, TNNT2, CSNK1D, OTOP3, ZFP37, TCF19,
DDX49, CRIPT, USPL1, METTL21C, ALLC, PRCP, CYB5R2, AMN, DAPK3, RWDD4, SEPHS1, BLNK, VGLL4, PRSS35, AGPAT3, ARAP1, PLXDC1, VPS13A, GTPBP3, MAPK14, TUT4, IFT122, URB2, SARS2, SLC16A6,
EEF1D, C1orf56, SSNA1, ELK1, HDX, MED12, UNCX, HNRNPA2B1, BTBD1, ALOX5, GLTPD2, MGST2, PLCZ1, MYLK3, PLA2G5, DHRS3, CPD, EI24, WDR89, RHOJ, CDH17, MAPKAPK3, NOTCH1, AHDC1, ZDHHC21,
SATB2, POU4F1, POLI, TRPV6, FOXN2, FNDC8, SAMD11, KRT16, ZBTB4, MRPS18C, KIF20A, ARHGEF37, MAPK1IP1L, NOL10, TEX26, SHPRH, TRIM14, PLA2G4D, ADAMTS13, IL12RB2, SHC4, DDX20, MON1A, SAMM50, GLS2,
PARD6A, CORIN, RGCC, FAM228B, DHX37, HERPUD2, HEATR5A, RNF19A, TBC1D25, HDAC9, ITGA6, PDGFA, PRRX1, PLCXD3, MBD1, SCRN3, HOXC5, SVOPL, TMEM216, MAPKAPK2, SCAPER, MEX3A, CDK5RAP2, KICS2, SPTB,
HS3ST1, TMEM43, PIGG, TMEM154, HBEGF, CRISP1, TMEM8B, NR2F1, DCAKD, ZNF260, ZFTA, PAX2, PIGL, UNC93A, FBXO16, ELOA, RAD1, KDM4C, CCDC17, SAE1, KRT6B, KCNQ2, FYTTD1, SRSF11, PPFIBP2,
RBM22, METTL4, SRSF9, FAM8A1, RBMX, RABGAP1L, RAB3D, ZC3H7B, KCNMB2, HDAC1, ERICH6, ZNF18, MATN3, ZNF580, AK8, TAS2R16, LCORL, KRT73, HMBOX1, CA1, VAX2, TBATA, MYADML2, MAP2K2, STARD10,
GPR108, CRTAM, ELOVL7, DDX54, NDUFA1, PORCN, DOK4, TNMD, CASP16P, MCTS1, RNF217, GGPS1, ITGA7, CHCT1, ATP9B, KRT32, FGF13, CCDC43, C9orf40, URB1, TSTD1, USP35, EXTL1, ELAVL1, DKC1,
HTRA2, LAMC2, TAF6L, CLIC5, ZFP2, F13A1, SH3GL1, SARM1, OSGIN2, CHRNA5, PSMD11, EDEM3, ELK3, MRPS34, PSMD7, TTLL7, BST1, HPN, PYCR3, ZNF8, LIG3, NR3C2, LNX1, GNPDA1, SLC16A12,
PYGO2, IFI35, NAALAD2, ITPRIP, APBB2, DHPS, SPIN4, TRMT13, CLEC18B, IRAK1BP1, WNT10B, TERF2IP, CNOT2, ZCCHC2, PIGW, DOCK7, PSMF1, NPVF, APAF1, ARK2N, SLC39A9, AMZ1, SCNN1B, CLVS2, UNC119B,
HOXD1, CASC3, GNB5, POLR2A, PEAK1, ACP3, GNAT1, C1QBP, TIGD5, TNKS2, IL12A, IFITM5, ZNF704, SLC7A8, TSPO, PRRG1, SKP2, EPG5, PUS7L, CELSR1, MYO7A, ABCA13, POLE4, POLR2J, JADE3,
SPRTN, MSX1, WNT9A, MED24, TFCP2L1, C10orf88, PFKFB1, SLC1A2, OTOR, EMC10, KIF5B, HES2, PHRF1, SRL, SUN3, CCT8L2, DESI2, COBLL1, AMER1, CAMTA2, SLC37A2, C2CD2, TLX3, SNF8, STAP1,
ZFPM2, PRR32, ARL5B, SPATA46, CLASP1, ARAP2, HAS3, TOMM22, SERINC2, PATJ, OSMR, RWDD1, CYP4A11, MRPL52, ICMT, CCDC169-SOHLH2, LIG4, TOGARAM1, QTMAN, DCAF5, HEXA, NRL, OOSP2, FGD4, LSMEM1,
RPGRIP1L, OR52J3, OR1N2, KREMEN2, C2CD3, CFAP119, SEC23A, HECW1, CLDN17, PPP2R3C, TYW5, ACKR5, DNAH5, GPHB5, LIMCH1, NRN1, RP1, RBKS, CDR2, PDE6B, OSGEPL1, TTC19, MREG, CEP162, ARMC3
